# down-sloping shoulders

Organism: Homo sapiens
Source: Harmonizome dataset HPO Gene-Disease Associations
Set type: phenotype
Association: gene-phenotype associations by mapping disease genes to disease phenotypes
Measurement: association by data aggregation

Low set, steeply sloping shoulders. (Human Phenotype Ontology, HP_0200021)

Genes (12):
CHD7, EFNB1, EYA1, IRX5, LMNA, NAA10, PIEZO2, PTCH1, PTCH2, SEMA3E, SUFU, TRPV4

Link: http://compbio.charite.de/hpoweb/showterm?id=HP:0200021
